colony size: abnormal
Saccharomyces cerevisiae S288C, Saccharomyces Genome Database phenotype annotations

The size of colonies of cells growing on a solid substrate.

Genes whose perturbation gives this phenotype (1):
- YCG1 (condensin subunit YCG1): unspecified, classical genetics, isolates exhibit non-uniform colony size PMID:27463097
